# Bronchodilator Agents

Organism: Homo sapiens
Source: Enrichr library PhenGenI Association 2021
Set type: genes mapped to variants associated with a trait
Resource: https://www.ncbi.nlm.nih.gov/gap/phegeni

Genes (1095):
AACS, ABCA1, ABHD17C, ABHD5, ABI3BP, ABLIM2, ABRA, ABRAXAS2, ABTB3, ACKR3, ACTR2, ACVR1B, ADAM20P3, ADAM28, ADAM7, ADAMDEC1, ADAMTS18, ADAMTS7, ADCY2, ADGRA1, ADGRL3, ADGRV1, ADTRP, AFAP1, AGA,
AGAP1, AHNAK, AHSP, AIFM2, ALDH1A2, ALDH1B1, ALKAL2, ALX1, AMPH, ANAPC4, ANO4, ANXA1, AP1G1, AP5S1, APBB1IP, AQP11, AQP8, ARF4P5, ARHGAP28, ARHGAP42, ARHGAP5-AS1, ARHGEF38, ARHGEF5, ARID5B, ARIH2P1,
ARL14, ARL6IP1P3, ARNT2, ARSB, ART2P, ASAP1, ASB3, ASGR2, ASIC2, ASS1P11, ATG2A, ATG3P1, ATP5MGP5, ATP5PBP6, ATP6V1G1P7, B3GALNT1, B3GALT2, B3GAT3P1, BMP7, BMPER, BNC2, BNIP3P1, BPNT2, BRINP1, BTBD3,
BTBD9, BUD13, C1orf185, C3orf36, C5orf34, C7, CA6, CABCOCO1, CACNA1C, CADM2, CALM2P1, CAMTA1, CARD11, CASC17, CASC9, CATSPERB, CBX3P6, CCDC169-SOHLH2, CCDC178, CCDC179, CCDC59, CCDC7, CCDC91, CCL28, CCN3,
CCN6, CD180, CD207, CD209, CD68, CD74, CDC14BL, CDH13, CDH2, CDK4P1, CELF4, CENPC, CEP112, CEP126, CEP128, CEP55, CFAP20DC-AS1, CFAP300, CFH, CFI, CFL1P2, CHIC2, CHN1, CHRM2, CHRM3,
CHRNA1, CHRNA3, CHRNA5, CHRNB4, CIB4, CICP17, CITED2, CLDND1, CLEC10A, CLEC4F, CLEC4G, CLIC4P1, CLPB, CLSTN2, CNTN4, CNTNAP5, COBL, COL1A2, COL22A1, COL24A1, COL3A1, COPS8, COX7A2P2, COX7B2, CREB3L1,
CRISPLD1, CRK, CRY1, CTBP2P4, CTSO, CTTN, CXXC4, CYB5AP5, CYCSP39, CYLC2, CYP24A1, CYP26B1, CYP2A6, CYP2A7, CYP2B7P, CYP2F2P, CYP2G1P, CYP2T1P, CYP4F9P, CYP51A1P1, CYSLTR2, CYTL1, DAPK1, DAPL1, DBH,
DCLK1, DCN, DCT, DCTN4, DDX1, DDX18, DDX18P4, DDX24, DEFA6, DEFB1, DENND3, DEPDC1B, DIRC1, DIRC3, DISC1FP1, DLC1, DLG2, DLGAP2, DMAC2, DNAAF1, DNAH5, DNAJC19P9, DNM1L, DNM1P37, DOCK5,
DOCK8, DPP6, DPY19L1, DPY19L2P1, DR1, DRC8, DUSP10, EBF1, EBLN2, EDIL3, EEF1A1P14, EEF1A1P19, EEF1A1P37, EEF1G, EEF1GP4, EEFSEC, EFEMP1, EGLN2, EIF4EBP2P3, ELOVL2, ELOVL7, EMB, ENPP2, EPPK1, EPS15P1,
ERC2, ERCC4, ERICH2, ERICH4, ESRRG, ETS1, ETV5, EYA2, F2R, F2RL1, FADD, FAM13A, FAM193A, FAM222A, FAM227A, FAM50B, FANCD2, FANCD2OS, FBLN7, FBXL14, FBXL7, FBXO33, FBXO48, FCER2, FERMT2,
FFAR4, FGD4, FGF10, FGF12, FGGY, FGL1, FHIT, FLJ33534, FLJ46066, FLJ46284, FLRT2, FLYWCH1, FNBP1L, FOXF2, FOXQ1, FRA10AC1, FRMD4A, FSTL4, FTH1P21, FTH1P5, FTLP17, FTLP4, FUOM, FUT8, FYN,
GABRA2, GABRG2, GAD1, GAD2, GALC, GALNT1, GALNT11, GALNT13, GALNT17, GALNTL5, GAN, GAP43, GAPDHP30, GAPDHP56, GATA5, GCKR, GCNT1, GDAP1, GDAP2, GDI2P1, GDPD4, GIPC2, GJD2, GLULP3, GNAI1,
GNAS, GNG2, GNPATP, GP9, GPATCH11P1, GPC6-AS1, GPR79P, GPRIN3, GRB10, GRIA1, GRIA4, GRID2, GRIK2, GRIK3, GRIK4, GRIN2B, GRIP1, GRM8, GRXCR1, GSTCD, GTF3AP4, GUCY2EP, GULP1, GYG1P2, GYPA,
HAVCR1P2, HCFC2P1, HCN1, HCN4, HDAC11-AS1, HEATR1, HERC3, HHIP-AS1, HIGD1AP6, HINT1, HIVEP1, HMGA2, HMGB1P21, HMGB1P46, HMGB1P5, HMGN1P22, HMGN2P13, HMGN2P24, HMHB1, HNRNPA1P20, HNRNPA1P46, HNRNPA1P57, HNRNPA1P58, HPVC1, HRH4,
HS3ST4, HSBP1, HSD52, HSDL2, HSPA8P17, HSPA9P2, HTR1A, HTR1F, HTR5A, HULC, HYKK, HYOU1, ICA1, ID4, IGHEP2, IL2, IL21, IL22, IL26, INPP5D, INSIG1, INSL6, INTS12, IQCJ, IQCJ-SCHIP1,
IREB2, ISCA1P1, ISCA1P3, ISCA1P6, ITGA4, ITGA7, ITGAD, ITGAM, ITGAX, IZUMO3, JPH3, KALRN, KANK1, KC6, KCNA7, KCNC2, KCNF1, KCNG4, KCNH7, KCNIP1, KCNIP4, KCNK1, KCNK3, KCNT2, KCTD12,
KCTD2, KERA, KIAA0087, KIAA0825, KIF16B, KIF2B, KIRREL3-AS3, KIT, KLHL32, KPNA4, KRT18P51, KRT18P60, KRT8P31, KSR2, L3MBTL4, LARGE1, LARS2, LCMT1, LCP2, LDB3, LDHAP1, LDHAP3, LDHAP5, LFNG, LGI1,
LGR5, LHX1, LILRB2, LINC00113, LINC00161, LINC00276, LINC00290, LINC00314, LINC00395, LINC00462, LINC00469, LINC00494, LINC00507, LINC00520, LINC00558, LINC00595, LINC00618, LINC00624, LINC00645, LINC00661, LINC00693, LINC00702, LINC00824, LINC00871, LINC00911,
LINC00942, LINC01029, LINC01085, LINC01095, LINC01098, LINC01163, LINC01179, LINC01206, LINC01248, LINC01249, LINC01258, LINC01350, LINC01375, LINC01387, LINC01446, LINC01495, LINC01550, LINC01619, LINC01933, LINC02089, LINC02860, LINC03041, LINC03103, LMO3, LMO7DN,
LNPK, LOC100129940, LOC100506207, LOC100506457, LOC100996770, LOC101927062, LOC101927313, LOC101927334, LOC101927421, LOC101927525, LOC101927598, LOC101927932, LOC101927998, LOC101928068, LOC101928227, LOC101928765, LOC101928816, LOC101929468, LOC101929558, LOC101929565, LOC101929574, LOC101929696, LOC102723604, LOC401478, LOC730100,
LOC90768, LPAR1, LPAR6, LPO, LRFN2, LRFN5, LRP1B, LRRC4C, LRRC7, LRRTM1, LRTM1, LSM12P1, LUM, LURAP1L, LYPLAL1, LYSMD4, LYST, MAD1L1, MAF, MAGI1, MAIP1, MAPK6P1, MAPRE1P1, MAPRE3, MARCHF1,
MARVELD3, MAST4, MAT2B, MAVS, MBL2, MC2R, MC5R, MCPH1, MCTP1, MDGA2, MEIS2, MESTP4, MGAT3, MGAT4C, MGAT5, MGMT, MIA, MIA-RAB4B, MIGA1, MINPP1, MIPEPP2, MIR100, MIR1208, MIR1233-2, MIR138-1,
MIR2113, MIR216A, MIR217, MIR296, MIR3144, MIR320E, MIR3975, MIR4419B, MIR4425, MIR4431, MIR4437, MIR4527, MIR4648, MIR4756, MIR5007, MIR548AG1, MIR548AP, MIR548AQ, MIR548BA, MIR548G, MIR548P, MIR548V, MIR5572, MIR5579, MIR5681A,
MIR6078, MIR6499, MIR6500, MIR6880, MIR8054, MIR8063, MIR873, MKRN7P, MKS1, MLYCD, MMP12, MMP13, MMP3, MMS22L, MOCOS, MORF4L2P1, MPO, MPPE1P1, MPZL1, MR1, MRM1, MRPL42P4, MRPS35P1, MRPS36P1, MS4A1,
MS4A12, MS4A14, MS4A5, MS4A6E, MS4A7, MSC-AS1, MSH2, MSRB3, MSX1, MTG1, MTND2P20, MTND2P21, MTND2P7, MTND4P25, MTND4P3, MTND5P21, MTPN, MVK, MYL10, MYL12B, MYL3, MYO1C, MYO7A, NACA2, NACAP9,
NANOGP3, NANOS1, NBEAL2, NCAPD2P1, NCSTN, NCSTNP1, NEDD1, NEFM, NIFK-AS1, NKX3-1, NMD3, NMTRQ-TTG10-1, NNT, NNT-AS1, NPAP1P6, NPEPL1, NPM1P19, NPM1P22, NPM1P28, NPM1P31, NPNT, NPSR1, NR3C1P1, NRG1, NRL,
NRSN1, NRXN1, NRXN2, NTS, NUBPL, NUCKS1, NUDT7, NUP205, NUP210, NUP210P1, NWD1, NXPH1, OCA2, ODF2L, OFCC1, OR6F1, OR7E159P, OR7E28P, OR7E89P, OR7E90P, OR7K1P, OR9G1, OR9G3P, OTOG, OTOL1,
OXR1, P2RY1, PA2G4P2, PA2G4P3, PACRG, PAFAH1B2, PAIP1, PAK1, PALM2AKAP2, PAMR1, PARD3B, PARP1, PCDH15, PCDH7, PCGEM1, PCM1, PCNPP3, PDE1B, PDE4D, PDK1P1, PDYN, PELI2, PGAM1P5, PGM1, PHB1P1,
PHF21A, PHLPP2, PIEZO1P2, PIEZO2, PIGAP1, PIKFYVE, PITPNA, PKD2L1, PKHD1, PLAGL1, PLEC, PLEK, PLSCR5, PLXNA2, PLXNA4, PNPLA3, PNPLA5, PNPLA8, POLR2M, POM121L12, POU3F2, PPARG, PPFIA1, PPFIA2, PPM1E,
PPM1L, PPP1R3B, PPP4R4, PRAMENP, PRDM11, PRDM16, PRELID3BP1, PREX1, PRKCB, PRKCH, PRKD2, PRKN, PRLR, PROX1-AS1, PRR15L, PRR16, PRR23E, PRSS46P, PRSS55, PSMA4, PSMC1P1, PSMC1P3, PSMC1P6, PSMC1P7, PSMD7,
PTH1R, PTHLH, PTMAP5, PTMAP6, PTPRD, PTPRH, PWP1, PXMP4, PYCARD, PYCARD-AS1, PYDC1, QRSL1P2, R3HDM2P2, R3HDML, RAB1A, RAB43, RAB4B, RAB4B-EGLN2, RAB6B, RAC1P1, RAC1P2, RALGPS1, RANP7, RARB, RASSF9,
RB1, RBBP8NL, RBMS3, RBMX2P4, RCBTB2, REC114, RFX6, RGS18, RGS21, RGS7, RICTOR, RIN3, RIPOR2, RLF, RN7SKP6, RNA5SP139, RNA5SP176, RNA5SP198, RNA5SP215, RNA5SP271, RNA5SP291, RNA5SP353, RNA5SP356, RNA5SP371, RNA5SP400,
RNA5SP431, RNASEH2A, RNF32-DT, RNPEP, RNU1-14P, RNU5E-7P, RNU7-51P, RNY5P4, ROBO2, ROR1, RORB, RP1L1, RPA2P3, RPL10L, RPL10P1, RPL11P2, RPL13AP21, RPL13AP25, RPL13P14, RPL15P15, RPL17P19, RPL17P36, RPL17P45, RPL18P11, RPL18P7,
RPL21P55, RPL21P71, RPL21P79, RPL21P96, RPL21P99, RPL22P7, RPL23AP22, RPL23AP44, RPL23AP54, RPL23AP68, RPL23P10, RPL26P21, RPL29P12, RPL29P17, RPL31P28, RPL31P33, RPL31P39, RPL31P59, RPL32P28, RPL36AP35, RPL36P14, RPL37P11, RPL37P6, RPL38, RPL38P3,
RPL39P10, RPL39P23, RPL6P14, RPL6P24, RPL7AP22, RPL7AP23, RPL7AP28, RPL7P13, RPL7P2, RPL7P45, RPLP0P5, RPRM, RPS11P2, RPS15P6, RPS15P8, RPS17P5, RPS20P10, RPS20P25, RPS23P3, RPS25P7, RPS26P10, RPS26P13, RPS26P2, RPS26P24, RPS26P30,
RPS26P38, RPS26P51, RPS27AP16, RPS27P19, RPS27P4, RPS29P13, RPS2P48, RPS3AP17, RPS7P7, RPSAP48, RPSAP53, RPSAP56, RSL24D1P7, RUSF1, RUVBL1, RWDD1P1, SALL3, SARDH, SCARB1, SCARNA27, SCHIP1, SDK1, SDK2, SEC61A1, SEMA6D,
SERPINA1, SERPINA10, SERPINA2, SERPINA6, SETD2, SETP7, SGCD, SH2D4B, SH3BP4, SHANK2, SHB, SHH, SHISA9, SHOX2, SINHCAFP3, SIPA1L1, SKP1P2, SLC25A24, SLC25A27, SLC34A2, SLC35B3, SLC35F3, SLC37A4, SLC38A1, SLC44A1,
SLC45A3, SLC66A1LP, SLC6A19, SLC6A2, SLC8A1, SLCO3A1, SMIM3, SMLR1, SMOC2, SMYD3, SNORD3P3, SNRPA, SNRPEP8, SNRPFP3, SNTG2, SNX10, SOHLH2, SP100, SPA17P1, SPAG16, SPAG17, SPARC, SPATA2P1, SPATA31H1, SPATS2L,
SPEF2, SPINK14, SPINK2, SPNS3, SPOCK1, SPTSSB, SRIP1, SRSF1P1, ST13P20, ST8SIA1, STAG3L4, STAG3L5P, STAG3L5P-PVRIG2P-PILRB, STON1-GTF2A1L, STPG2, STX16-NPEPL1, STX18-AS1, SULF2, SUMO2P2, SUPT3H, SYCP2L, SYF2, SYNE1, TAB1, TAFA2,
TAFA4, TANC1, TAOK3, TARID, TAT, TBX4, TCF4, TENM2, TENT2, TENT5C, TERLR1, TET2, TGFB2, THAP12P3, THAP12P8, THBS2, THEMIS, THSD7A, TIGD2, TIMP3, TLE1, TLE4, TMEFF2, TMEM106B, TMEM114,
TMEM132B, TMEM14EP, TMEM158, TMEM18, TMEM200A, TMEM200C, TMEM267, TMEM86B, TMSB4XP8, TNC, TNFSF13B, TNFSF8, TNIP2, TNKS, TOMM22P6, TOX2, TP53I11, TPMTP1, TPRA1, TRA-AGC15-1, TRA2B, TRAM1L1, TRAM2, TRARG1, TRDN,
TRIM37, TRK-TTT2-1, TRMT9B, TRPA1, TRPM3, TRPS1, TRQ-TTG9-1, TRS-AGA2-6, TSEN2, TSHZ3, TSKU, TSN, TSPAN11, TSPAN14, TSPAN19, TSPAN8, TTC29, TTC6, TTLL11, TUSC1, TUT1, TXNP2, TXNRD3, UBASH3B, UBE2E1,
UBE2E2, UBE2G1, UBR3, UBTD1, ULBP3, ULK4, UNC5CL, UROC1, USP33, USP37, USP44, VAV2, VAV3-AS1, VMAC, VN1R57P, VWC2, WAPL, WDR59, WIF1, WNT10A, WNT3, WNT5A, WNT6, WTAPP1, WWOX,
YBX1P3, YBX1P9, YIPF5, YWHAE, YWHAH, ZDHHC20P4, ZFAND3, ZFAT, ZFP42, ZMIZ1-AS1, ZNF334, ZNF385D, ZNF503-AS1, ZNF614, ZNF616, ZNF646P1, ZNF841, ZPBP, ZPLD1, ZSWIM5P3
